GO term: positive regulation of neural retina development
Species: Xenopus tropicalis
Database: Gene Ontology annotations
Description: Any process that increases the rate, frequency, or extent of neural retina development, the progression of the neural retina over time from its initial formation to the mature structure. The neural retina is the part of the retina that contains neurons and photoreceptor cells.
Identifier: GO:0061075
Parent terms: is a regulation of neural retina development; is a positive regulation of retina development in camera-type eye
Regulates: positively regulates neural retina development
Aspect: biological process
Evidence codes: IEA electronic annotation

Genes annotated directly (1):
- atp6v1h (ATPase, H+ transporting, lysosomal 50/57kDa, V1 subunit H): acts upstream of or within, IEA
